# ind (intermediate neuroblasts defective)

Organism: Drosophila melanogaster
Source: TFLink, small- and large-scale evidence

Targets (3):
ac, Dr, ind
